GO term: cyclin-dependent protein serine/threonine kinase inhibitor activity
Species: Drosophila melanogaster
Database: Gene Ontology annotations
Description: Binds to and stops, prevents or reduces the activity of a cyclin-dependent protein serine/threonine kinase.
Identifier: GO:0004861
Synonyms: cyclin dependent protein kinase inhibitor activity
Parent terms: is a cyclin-dependent protein serine/threonine kinase regulator activity; is a protein serine/threonine kinase inhibitor activity
Aspect: molecular function
Evidence codes: IBA biological aspect of ancestor; IDA direct assay; IEA electronic annotation; IMP mutant phenotype

Genes annotated directly (3):
- Hexim (Hexamethylene bisacetamide inducible): enables, IEA; IBA
- dap (dacapo): enables, IMP PMID:19211840; IDA PMID:8980229; IDA PMID:8980230; IEA; 1 more
- Wee1 (Wee1 kinase): enables, IDA PMID:15589158; IDA PMID:8573790
